Disease: Tachycardia
Species: Homo sapiens
Database: Comparative Toxicogenomics Database
Identifier: MESH:D013610

Marker or mechanism genes (17):
- GCG (glucagon): PMID 7629900
- SCT (secretin): PMID 2103752
- GAL (galanin and GMAP prepropeptide): PMID 10818254
- VAV3 (vav guanine nucleotide exchange factor 3): PMID 21115475
- HTR4 (5-hydroxytryptamine receptor 4): PMID 7886817
- VIP (vasoactive intestinal peptide): PMID 3261545
- INS (insulin): PMID 1324617
- TNF (tumor necrosis factor): PMID 10379864
- LEP (leptin): PMID 16827954
- RYR2 (ryanodine receptor 2): PMID 15749201
- AHR (aryl hydrocarbon receptor): PMID 21115475
- DRD2 (dopamine receptor D2): PMID 10721819, 9777039
- TRH (thyrotropin releasing hormone): PMID 6350720
- GNRH1 (gonadotropin releasing hormone 1): PMID 6350720
- LHB (luteinizing hormone subunit beta): PMID 6350720
- KNG1 (kininogen 1): PMID 7027322
- GNAS (GNAS complex locus): PMID 9506701

Therapeutic target genes (1):
- BCHE (butyrylcholinesterase): PMID 18597747
